Organism: Homo sapiens
Source: miEAA, miRTarBase mature

microRNAs (14):
- hsa-miR-331-3p
- hsa-miR-4261
- hsa-miR-767-3p
- hsa-miR-124-3p
- hsa-miR-6502-5p
- hsa-miR-4288
- hsa-miR-346
- hsa-miR-93-3p
- hsa-miR-3688-3p
- hsa-miR-632
- hsa-miR-335-5p
- hsa-miR-6828-3p
- hsa-miR-1301-5p
- hsa-miR-654-3p

microRNA set: PLEKHG4
